GOBP_ADRENAL_GLAND_DEVELOPMENT
Homo sapiens, MSigDB 2026.2.Hs, GO biological process

adrenal gland development

Exact source: GO:0030325

Members (16):
CITED2 CRHR1 DKK3 INSM1 INSR MDK NF1 NR0B1 SALL1 SMAD3 SMAD4 STRA6 TSPO WNT11 WNT4 WT1
